Organism: Candida parapsilosis CDC317
Source: Gene Ontology annotations
Aspect: biological process
Evidence codes: IEA electronic annotation

Genes annotated directly (1):
- CDC14 (phosphoprotein phosphatase): acts upstream of or within, IEA

GO term: protein localization to mitotic spindle pole body
A process in which a protein is transported to, or maintained in, a location within a mitotic spindle pole body.
Identifier: GO:1902440
Synonyms: protein localisation in mitotic spindle pole body; protein localisation to mitotic spindle pole body; protein localization in mitotic spindle pole body
Parent terms: is a protein localization to spindle pole body
